Organism: Candida dubliniensis CD36
Source: Gene Ontology annotations
Aspect: biological process
Evidence codes: IEA electronic annotation

Genes annotated directly: acts upstream of or within, IEA (5):
MCM6, PSF2, CD36_84700, RFA1, ORC1

Further genes annotated to more specific terms (26):
CD36_05460, CD36_06220, CD36_06980, CD36_19720, CD36_32490, CD36_40520, CD36_54950, CD36_80760, CD36_84980, CDC45, CDC54, CDC7, DNA2, DPB2, PIF1, POL1, POL2, POL3, POL30, PRI2, PSF1, PSF3, RAD51, RPN10, SGS1,
SMT3

GO term: mitotic DNA replication
Any nuclear DNA replication that is involved in a mitotic cell cycle.
Identifier: GO:1902969
Synonyms: DNA replication involved in S phase involved in mitotic cell cycle; DNA replication involved in S-phase involved in mitotic cell cycle; mitotic cell cycle DNA replication; mitotic nuclear cell cycle DNA replication
Parent terms: is a nuclear DNA replication; is a mitotic cell cycle process
Child terms with annotated genes: mitotic DNA replication initiation (11); mitotic DNA replication preinitiation complex assembly (1); mitotic DNA replication termination (1); DNA strand elongation involved in mitotic DNA replication (5); Okazaki fragment processing involved in mitotic DNA replication (3); removal of RNA primer involved in mitotic DNA replication (1); mitotic DNA replication maintenance of fidelity (8)
